Organism: Sus scrofa
Source: Gene Ontology annotations
Aspect: biological process
Evidence codes: IBA biological aspect of ancestor; IEA electronic annotation; ISS sequence or structural similarity

Genes annotated directly (11):
- LEP (leptin): involved in, ISS; IEA
- AKIRIN2 (akirin 2): involved in, ISS
- NOS2 (nitric oxide synthase 2): involved in, ISS; IEA
- F2R (coagulation factor II thrombin receptor): involved in, ISS; IEA
- RIGI (RNA sensor RIG-I): involved in, IEA; ISS
- TLR9 (toll like receptor 9): involved in, IBA; IEA
- TLR7 (toll like receptor 7): involved in, IBA
- ARHGEF2 (Rho/Rac guanine nucleotide exchange factor 2): involved in, IEA; ISS
- POU2F2 (POU class 2 homeobox 2): involved in, ISS
- TLR8 (toll like receptor 8): involved in, IBA
- HSPD1 (heat shock protein family D (Hsp60) member 1): involved in, IBA; IEA

Genes annotated directly: involved in, IEA (46):
- AGER (advanced glycosylation end-product specific receptor)
- APP (amyloid beta precursor protein)
- C1QTNF4 (C1q and TNF related 4)
- CD74 (CD74 molecule)
- CLEC7A (C-type lectin domain containing 7A)
- CYBA (cytochrome b-245 alpha chain)
- DHX35 (DEAH-box helicase 35)
- DHX9 (DExH-box helicase 9)
- EREG (epiregulin)
- F2RL1 (F2R like trypsin receptor 1)
- HYAL2 (hyaluronidase 2)
- IFIH1 (interferon induced with helicase C domain 1)
- IFNG (interferon gamma)
- IL17D (interleukin 17D)
- IL17F (interleukin 17F)
- IL17RA (interleukin 17 receptor A)
- IL1RAP (interleukin 1 receptor accessory protein)
- IL6 (interleukin 6)
- INAVA (innate immunity activator)
- ISL1 (ISL LIM homeobox 1)
- LAPTM5 (lysosomal protein transmembrane 5)
- LBP (lipopolysaccharide binding protein)
- MAPK13 (mitogen-activated protein kinase 13)
- MAVS (mitochondrial antiviral signaling protein)
- MYD88 (MYD88 innate immune signal transduction adaptor)
- PLCG2 (phospholipase C gamma 2)
- POU2AF1 (POU class 2 homeobox associating factor 1)
- PYCARD (PYD and CARD domain containing)
- RAB7B (RAB7B, member RAS oncogene family)
- RIPK2 (receptor interacting serine/threonine kinase 2)
- SCIMP (SLP adaptor and CSK interacting membrane protein)
- SELENOK (selenoprotein K)
- SETD4 (SET domain containing 4)
- SPHK2 (sphingosine kinase 2)
- SYK (spleen associated tyrosine kinase)
- TGFB1 (transforming growth factor beta 1)
- TICAM2 (TIR domain containing adaptor molecule 2)
- TIRAP (TIR domain containing adaptor protein)
- TLR1 (toll like receptor 1)
- TLR2 (toll like receptor 2)
- TLR3 (toll like receptor 3)
- TLR4 (toll like receptor 4)
- TNF (tumor necrosis factor)
- TWIST1 (twist family bHLH transcription factor 1)
- TYROBP (transmembrane immune signaling adaptor TYROBP)
- WNT5A (Wnt family member 5A)

GO term: positive regulation of interleukin-6 production
Any process that activates or increases the frequency, rate, or extent of interleukin-6 production.
Identifier: GO:0032755
Synonyms: positive regulation of IL-6 production; up regulation of interleukin-6 production; up-regulation of interleukin-6 production; upregulation of interleukin-6 production
Parent terms: is a positive regulation of cytokine production; is a regulation of interleukin-6 production
Regulates: positively regulates interleukin-6 production
